GDI1 (Homo sapiens): relations recorded in curated interaction databases

GDI1 interacts with ACAP2 (IntAct/BioGRID) [PMID 27173435, 35831314]; ACO2 (BioGRID) [PMID 27684187]; ACOT7 (BioGRID) [PMID 22863883]; ALDH1L1 (BioGRID) [PMID 35831314]; ALDH9A1 (BioGRID) [PMID 22863883]; AR (BioGRID) [PMID 32814769]; ARHGDIA (BioGRID) [PMID 26344197]; ASL (BioGRID) [PMID 22863883]; ATF2 (BIND) [PMID 15546613]; BAG1 (BioGRID) [PMID 34428256]; BAP1 (BioGRID) [PMID 35446349]; CDC42 (BioGRID/HPRD) [PMID 11583574]; CDK2 (BioGRID) [PMID 21319273]; CFTR (IntAct/BioGRID) [PMID 26618866, 29924966, 36012204]; CTCF (BIND) [PMID 15669143]; CUL5 (IntAct/BioGRID) [PMID 21145461]; DCUN1D1 (BioGRID) [PMID 22863883]; DHX36 (BioGRID) [PMID 35831314]; DISC1 (IntAct) [PMID 31413325]; DNAJA2 (BioGRID) [PMID 35271311]; DNAJC5 (BioGRID) [PMID 35271311]; DYNC2H1 (IntAct/BioGRID) [PMID 26496610]; E2F1 (BIND) [PMID 11799066, 11799067]; E2F2 (BIND) [PMID 11799066]; E2F3 (BIND) [PMID 11799066].
GDI1 interacts with E2F4 (BIND) [PMID 11799066, 11799067, 15525513, 15782160]; EMD (IntAct/BioGRID) [PMID 26496610]; EPB41 (HPRD) [PMID 16368544]; EXOSC7 (IntAct/BioGRID) [PMID 26496610]; EZH2 (BioGRID) [PMID 36517590]; FAM98A (IntAct/BioGRID) [PMID 26496610]; FBXO11 (IntAct) [PMID 17353931]; FBXO32 (BioGRID) [PMID 33462405]; FTSJ1 (IntAct) [PMID 17353931]; FUBP3 (IntAct/BioGRID) [PMID 26496610]; GDI2 (IntAct/BioGRID) [PMID 28514442, 33961781, 35271311]; GGH (BioGRID) [PMID 22863883]; GINS3 (BioGRID) [PMID 22863883]; GNAI2 (BioGRID) [PMID 22863883]; GNL1 (IntAct/BioGRID) [PMID 18255255]; GOLM1 (IntAct) [PMID 27569582]; H2BC17 (BioGRID) [PMID 22863883]; H3-3A (BIND) [PMID 15669143]; H3-3B (BIND) [PMID 15669143]; HEXA (BioGRID) [PMID 22863883]; HLA-B (IntAct) [PMID 17353931]; HNRNPLL (BioGRID) [PMID 35271311]; HSPA14 (BioGRID) [PMID 35271311]; HSPA1A (BioGRID) [PMID 32687490]; HSPA1B (BioGRID) [PMID 32687490].
GDI1 interacts with HSPA7 (BioGRID) [PMID 32687490]; INTS13 (IntAct/BioGRID) [PMID 26496610]; IQCB1 (IntAct/BioGRID) [PMID 21565611]; IRS1 (BioGRID) [PMID 35831314]; JUN (BIND/IntAct) [PMID 15546613, 25609649]; LGALS8 (BioGRID) [PMID 34225486]; LINC00632 (BioGRID) [PMID 36527092]; LNX1 (IntAct/BioGRID) [PMID 25416956, 25910212]; LRRK2 (IntAct) [PMID 31046837]; MAP1B (BioGRID) [PMID 35777956]; MAP1LC3A (IntAct) [PMID 20562859]; MAPT (IntAct) [PMID 35063084]; MICOS10 (BioGRID) [PMID 22114354]; MSN (BioGRID) [PMID 26344197]; NADK (BioGRID) [PMID 33961781]; NCBP2 (IntAct) [PMID 26382858]; NCBP3 (IntAct) [PMID 26382858]; NDUFS1 (IntAct/BioGRID) [PMID 27173435]; NEDD8 (BioGRID) [PMID 22863883]; NMD3 (BioGRID) [PMID 26344197]; NR3C1 (BioGRID) [PMID 31182584]; NTRK1 (BioGRID) [PMID 25921289]; OGT (BioGRID) [PMID 32994395]; PAK2 (BioGRID) [PMID 26344197]; PCMT1 (BioGRID) [PMID 22939629].
GDI1 interacts with PGD (BioGRID) [PMID 26344197]; PNPLA6 (IntAct/BioGRID) [PMID 26496610]; POFUT2 (BioGRID) [PMID 35831314]; POLR2A (BIND) [PMID 15899964]; PRKN (BioGRID) [PMID 35256949, 35509820]; PRNP (BioGRID) [PMID 36543142]; PSEN1 (HPRD) [PMID 15480879]; RAB10 (IntAct/BioGRID) [PMID 19570034, 26496610, 26824392, 28514442, 33961781, 35271311]; RAB11A (IntAct/BioGRID) [PMID 28514442, 33961781, 35271311]; RAB11B (BioGRID) [PMID 22939629, 35271311]; RAB12 (IntAct/BioGRID) [PMID 26496610, 26824392, 28514442, 33961781, 35271311]; RAB13 (IntAct/BioGRID) [PMID 26496610, 28514442, 33961781, 35271311, 35343654]; RAB14 (IntAct/BioGRID) [PMID 26496610, 28514442, 33961781, 35271311]; RAB18 (IntAct/BioGRID) [PMID 28514442, 33961781, 35271311]; RAB1A (IntAct/BioGRID) [PMID 19942850, 22939629, 26344197, 26496610, 28514442, 33961781 and 2 more]; RAB1B (IntAct/BioGRID/HPRD) [PMID 8836150, 26186194, 28514442, 33961781, 35271311]; RAB21 (IntAct/BioGRID) [PMID 28514442, 33961781, 35271311]; RAB22A (IntAct/BioGRID) [PMID 28514442, 33961781, 35271311]; RAB23 (BioGRID) [PMID 35271311]; RAB24 (IntAct/BioGRID) [PMID 20562859, 28514442, 33961781, 35271311]; RAB27A (HPRD) [PMID 12802062]; RAB2A (IntAct/BioGRID) [PMID 28514442, 35271311]; RAB2B (IntAct/BioGRID) [PMID 28514442, 33961781]; RAB31 (IntAct/BioGRID) [PMID 26496610, 28514442, 33961781]; RAB32 (IntAct/BioGRID) [PMID 28514442, 33961781].
GDI1 interacts with RAB33A (BioGRID) [PMID 33961781]; RAB34 (IntAct/BioGRID) [PMID 26496610, 28514442, 33961781]; RAB35 (IntAct/BioGRID) [PMID 26496610, 28514442, 33961781, 35271311]; RAB3A (IntAct/BioGRID) [PMID 28514442, 33961781, 35271311]; RAB3B (BioGRID) [PMID 11741295]; RAB43 (BioGRID) [PMID 33961781]; RAB4A (IntAct/BioGRID) [PMID 19570034, 26496610, 28514442, 33961781, 34079125, 35271311]; RAB4B (IntAct/BioGRID) [PMID 28514442, 33961781]; RAB5A (IntAct/BioGRID) [PMID 28514442, 31980649, 33961781, 35271311]; RAB5B (IntAct/BioGRID) [PMID 26496610, 28514442, 33961781, 35271311]; RAB5C (IntAct/BioGRID) [PMID 26496610, 28514442, 33961781, 35271311]; RAB6A (IntAct/BioGRID/HPRD) [PMID 8175798, 26496610, 28514442, 33961781, 35271311]; RAB6B (IntAct/BioGRID) [PMID 28514442, 33961781, 35271311]; RAB6C (BioGRID) [PMID 33961781]; RAB7A (IntAct/BioGRID) [PMID 26496610, 28514442, 29360040, 33961781, 35271311]; RAB8A (IntAct/BioGRID) [PMID 26344197, 26496610, 26824392, 28514442, 29125462, 33961781 and 1 more]; RAB8B (IntAct/BioGRID) [PMID 26344197, 28514442, 33961781, 35271311]; RAB9A (IntAct/BioGRID/HPRD) [PMID 7744738, 26496610, 28514442, 33961781, 34079125, 35271311]; RABAC1 (HPRD) [PMID 10751420]; RAC1 (HPRD) [PMID 8491184]; RAC2 (HPRD) [PMID 9490022]; RASEF (IntAct/BioGRID) [PMID 28514442, 33961781]; RBL1 (BIND) [PMID 11799066]; RBL2 (BIND) [PMID 11799066, 15525513]; RBM39 (BioGRID) [PMID 28302793].
GDI1 interacts with RCC2 (BioGRID) [PMID 22863883]; RECQL4 (BioGRID) [PMID 29229926]; REPIN1 (IntAct/BioGRID) [PMID 26496610]; RHOA (HPRD) [PMID 8491184]; RHOH (HPRD) [PMID 11809807]; RIGI (BioGRID) [PMID 32513696]; RNF31 (IntAct/BioGRID) [PMID 30561431]; RPN2 (BioGRID) [PMID 36168628]; RRM2 (BioGRID) [PMID 35831314]; RUNX1 (IntAct) [PMID 35914814]; SAR1B (BioGRID) [PMID 35271311]; SCRN1 (BioGRID) [PMID 22863883]; SGTA (BioGRID) [PMID 22863883]; SHARPIN (IntAct/BioGRID) [PMID 30561431]; SIRT7 (BioGRID) [PMID 22586326]; SOAT1 (IntAct/BioGRID) [PMID 27173435]; SOD1 (IntAct/BioGRID) [PMID 29128334]; SOX2 (BioGRID) [PMID 34732716]; SPOP (IntAct/BioGRID) [PMID 17353931]; SPTY2D1 (IntAct/BioGRID) [PMID 26496610]; TAF1 (BIND) [PMID 15899964]; TAGLN2 (BioGRID) [PMID 26344197]; TANK (IntAct/BioGRID) [PMID 30561431]; TAP1 (BioGRID) [PMID 35271311]; TK1 (IntAct/BioGRID) [PMID 21900206].
GDI1 interacts with TOGARAM1 (BioGRID) [PMID 35271311]; TPRKB (BioGRID) [PMID 35831314]; TRIM28 (IntAct/BioGRID) [PMID 26496610]; TRIM67 (BioGRID) [PMID 36215168]; TTC5 (BioGRID) [PMID 35831314]; U2SURP (BioGRID) [PMID 35271311]; UBQLN4 (IntAct/BioGRID/HPRD) [PMID 16713569]; UCHL3 (BioGRID) [PMID 26344197]; UNK (BioGRID) [PMID 25737280]; USP25 (IntAct/BioGRID) [PMID 28514442, 33961781, 35914814]; VBP1 (BioGRID) [PMID 35271311]; VIRMA (BioGRID) [PMID 29507755]; WDFY1 (BioGRID) [PMID 26344197]; YWHAZ (IntAct) [PMID 15161933]; ZNHIT6 (BioGRID) [PMID 35271311].